Organism: Mus musculus
Source: miEAA, miRWalk GO mature

microRNAs (41):
- mmu-let-7b-5p
- mmu-miR-101a-3p
- mmu-miR-103-3p
- mmu-miR-122-5p
- mmu-miR-124-3p
- mmu-miR-125b-5p
- mmu-mir-132
- mmu-miR-132-3p
- mmu-miR-136-5p
- mmu-mir-137
- mmu-miR-138-5p
- mmu-miR-146a-5p
- mmu-miR-148a-3p
- mmu-miR-149-5p
- mmu-miR-15a-5p
- mmu-miR-17-5p
- mmu-miR-181a-5p
- mmu-miR-181b-5p
- mmu-miR-185-5p
- mmu-miR-199a-3p
- mmu-miR-19b-3p
- mmu-miR-206-3p
- mmu-miR-223-3p
- mmu-miR-23b-3p
- mmu-miR-24-3p
- mmu-miR-26a-5p
- mmu-miR-297a-5p
- mmu-miR-301b-3p
- mmu-miR-30e-5p
- mmu-miR-324-3p
- mmu-miR-339-5p
- mmu-miR-340-5p
- mmu-miR-34b-5p
- mmu-miR-362-5p
- mmu-miR-425-5p
- mmu-miR-503-5p
- mmu-miR-541-5p
- mmu-miR-743a-3p
- mmu-miR-758-3p
- mmu-miR-7b-5p
- mmu-miR-9-5p

microRNA set: GO0016491 oxidoreductase activity
